# Transmembrane transport: anion

Organism: Caenorhabditis elegans
Source: WormCat

Genes (6):
vdac-1 abts-3 oat-1 abts-2 abts-4 gphr-1
